Set: chr4p15
Species: Homo sapiens
Database: MSigDB 2026.2.Hs, positional gene sets
Description: Ensembl 116 genes in cytogenetic band chr4p15
Exact source: Ensembl 116 human gene annotation on the GRCh38.p14 reference chromosomes only.

Members (152):
ADGRA3, ANAPC4, ATP5MGP3, BOD1L1, BST1, BST1-AS1, C1QTNF7, C1QTNF7-AS1, C9orf78P2, CC2D2A, CCDC149, CCDC149-AS1, CCKAR, CD38, CDC42P6, CLRN2, CPEB2, CPEB2-DT, CTSBP2, DCAF16, DHX15, ECM1P2, EEF1A1P21, ENSG00000200999, ENSG00000238694,
ENSG00000248837, ENSG00000249631, ENSG00000250954, ENSG00000296976, ENSG00000303533, ENSG00000306142, ENSG00000309702, ERVH-1, FAM184B, FBXL5, FGFBP1, FGFBP2, GBA3, HNRNPA1P65, HPRT1P1, HS3ST1, HSP90AB2P, IGBP1P5, ISYNA1P1, KCNIP4, KCNIP4-AS2, KCNIP4-IT1, KRT18P63, LAP3, LCORL,
LDB2, LDB2-AS1, LGI2, LINC00504, LINC01085, LINC01096, LINC01097, LINC01182, LINC02261, LINC02270, LINC02353, LINC02357, LINC02360, LINC02364, LINC02438, LINC02472, LINC02473, LINC02484, LINC02493, LINC02497, LINC02501, LINC02506, LINC03215, LINC03216, MAPRE1P2,
MED28, MED28-DT, MESTP3, MIR218-1, MIR4275, MIR5091, MIR572, MIR573, MIR7978, MTCO3P44, MTCYBP43, MTND2P31, MTND3P5, MTND4LP22, MTND4P9, MTND5P4, NACAP5, NCAPG, NKX3-2, PACRGL, PCDH7, PFDN1P2, PI4K2B, PI4K2B-DT, PIMREGP4,
PPARGC1A, PPARGC1A-AS1, PPARGC1A-AS2, PROM1, QDPR, RAB28, RAB28-DT, RBPJ, RBPJ-AS1, RFPL4AP3, RN7SKP170, RN7SL101P, RN7SL16P, RNA5SP156, RNA5SP157, RNPS1P1, RNU6-420P, RNU6-573P, RNU6-578P, RNU7-126P, RPL21P46, RPL31P25, RPL31P31, RPL32P12, RPS21P4,
RPS27P13, RPS29P11, RPS3AP17, RPS7P6, SEC63P2, SEL1L3, SEPSECS, SEPSECS-DT, SKP1P6, SLC34A2, SLIRPP2, SLIT2, SLIT2-AS1, SLIT2-IT1, SMIM20, SMIM20-AS1, SNORA75B, SOD3, STIM2, STIM2-AS1, TAPT1, TAPT1-AS1, TBC1D19, U6, ZBED11,
ZCCHC4, ZEB2P1
